Organism: Homo sapiens
Source: GenCC gene-disease validity submissions

Genes (1):
- SP110 (SP110 nuclear body protein): moderate (autosomal recessive, Ambry Genetics); definitive (autosomal recessive, ClinGen) PMID:16127175 PMID:16648851; strong (autosomal recessive, Labcorp Genetics (formerly Invitae)) PMID:16648851 PMID:22621957; supportive (autosomal recessive, Orphanet) PMID:16648851; 1 more

Disease: hepatic veno-occlusive disease-immunodeficiency syndrome
Identifier: MONDO:0009338
